# glyoxylate metabolic process

Organism: Homo sapiens
Source: Gene Ontology annotations
Aspect: biological process
Evidence codes: IBA biological aspect of ancestor; IDA direct assay; IMP mutant phenotype; ISS sequence or structural similarity

The chemical reactions and pathways involving glyoxylate, the anion of glyoxylic acid, HOC-COOH.

Genes annotated directly (5):
- AGXT (alanine--glyoxylate aminotransferase): involved in, IDA PMID:12777626; IMP PMID:3709805
- GRHPR (glyoxylate and hydroxypyruvate reductase): involved in, IDA PMID:10484776; IDA PMID:10524214
- HOGA1 (4-hydroxy-2-oxoglutarate aldolase 1): involved in, IDA PMID:21998747
- HYI (hydroxypyruvate isomerase (putative)): involved in, IBA
- MGAT4A (alpha-1,3-mannosyl-glycoprotein 4-beta-N-acetylglucosaminyltransferase A): involved in, ISS

Further genes annotated to more specific terms (1):
AGXT2

Identifier: GO:0046487
Synonyms: glyoxylate metabolism
Parent terms: is a aldehyde metabolic process; is a monocarboxylic acid metabolic process
Child terms with annotated genes: glyoxylate catabolic process (3)
